Kinase: MAST4 (microtubule associated serine/threonine kinase family member 4)
Species: Homo sapiens
Database: KEA3, ARCHS4.coexp library
Content: genes co-expressed with the kinase across public RNA-seq samples

Co-expressed genes (300):
AAK1, ABCA9, ACOT11, ADAMTSL3, AFMID, ALG14, ANKS1B, AP4S1, APOBEC3D, APOOL, ARHGEF10, ARHGEF26, ARID3A, ARIH1, ASB3, ASPA, ATP9B, BCAS4, BCDIN3D, BPNT1, BTBD7P1, BTN3A2, CA5A, CACNA1A, CACNA1C,
CACNA1D, CARMIL1, CATSPERG, CCDC122, CCDC125, CCDC170, CCDC30, CCNI2, CDKL5, CEP43, CFAP69, CHST12, CHST5, CHST6, CLIP1, CLN5, CNKSR3, CNNM2, CNR2, CPEB1, CYP3A5, DAPK2, DENND2C, DMAC2L, DNAL1,
DNASE1, DPP6, ELAPOR1, ELOCP13, EMP2, ETFBKMT, EXPH5, EYS, F2RL3, FADS3, FAM124A, FAM184B, FAM221A, FAM228B, FBXL17, FOXP1, FRK, GDPGP1, GFOD1, GJD2, GPLD1, GRAMD4P3, GSDMA, GSTO2, GTF2IP7,
GTF2IRD2, HCAR1, HEPACAM, HMGN1P14, HNRNPA1P40, HNRNPA1P54, HOOK3, HS3ST1, HTATSF1P1, HTN1, HYCC2, HYKK, ICA1L, IGHD1-1, IGHD1-14, IGHD1-20, IGHD1-26, IGHD1-7, IGHD1OR15-1A, IGHD1OR15-1B, IGHD2-21, IGHD3OR15-3A, IGHD3OR15-3B, IGHD4-11, IGHD4-17,
IGHD4-23, IGHD4-4, IGHD4OR15-4A, IGHD4OR15-4B, IGHD5-12, IGHD5-18, IGHD5-24, IGHD5-5, IGHD5OR15-5A, IGHD5OR15-5B, IGHD6-13, IGHD6-19, IGHD6-25, IGHD6-6, IGHD7-27, IGHV1OR16-2, IGHVIII-22-2, INTU, IQCN, IRF2BPL, IZUMO2, KCNB1, KCNG4, KCNJ2, KCNJ3,
KIAA1328, KIF6, KIR3DX1, KLLN, KRTAP5-14P, KSR2, LIN52, LIPH, LMOD3, LPIN1, LPIN3, LRRC69, LRRFIP1, LRTM1, LYPD4, LYPD5, MACC1, MARCKSL1P2, MARVELD2, MARVELD3, MBD5, MCF2L2, MIXL1, MOGAT3, MORN3,
MPV17L, MTCYBP18, MTHFD2P1, MTND4P24, MYLK3, MYO15A, NAALADL2, NABP1, NDUFV3, NEDD4L, NEDD9, NEGR1, NEK8, NEUROD1, NEUROD2, NMTRS-TGA3-1, NOG, NOTCH4, NPFFR1, NTNG1, ODF2L, OLA1P3, OPRD1, OR7D2, OR9H1,
OSBPL6, PAQR7, PCDHB1, PDE11A, PDE4C, PDGFA, PDZD7, PEAK1, PGBD4, PIAS2, PKD1L2, PLA2G4C, PLA2R1, PLAG1, PLCE1, PLD5, PLEKHA3, PPARA, PPM1K, PRSS27, PTGIR, PTGR3, PTPN3, RAB12, RBM22P2,
RGPD5, RGS9, RHD, RILPL1, RIMS2, RNF150, RNF152, RPLP0P2, RPS6KA5, RPS6KA6, RPSAP48, SACK1F, SAMD12, SCAND2P, SCIN, SCLY, SCYL3, SEZ6, SFI1, SH2D3A, SHE, SHOX, SLC25A45, SLC25A48, SLC2A4,
SLC35A3, SLC35E1, SLC60A2P1, SLC7A14, SLITRK4, SLITRK5, SPATA17, SPATA4, SPATA6L, SSTR2, STARD9, STPG1, TACC2, TBXA2R, TCAF2, TCF23, THRB, TIPE1, TLCD2, TMEM106B, TMEM212, TMEM266, TMEM40, TMEM68, TNFSF13B,
TNRC6B, TOGARAM2, TRBD1, TRDD1, TRDD2, TRDD3, TRIM60P10Y, TRIM72, TRIM73, TSLIG3C, TSPY16P, TSPY21P, TTC28, TTC39B, TTC7B, UNC80, USHBP1, USP8, VLDLR, VRK3, WDPCP, WHAMMP3, WIPF2, WTIP, XPNPEP3,
YIPF4, ZBTB20, ZBTB8A, ZBTB8B, ZC3H8, ZNF26, ZNF264, ZNF320, ZNF333, ZNF383, ZNF414, ZNF471, ZNF483, ZNF527, ZNF557, ZNF665, ZNF688, ZNF70, ZNF713, ZNF716, ZNF793, ZNF835, ZNF891, ZNG1C, ZNG1E
